Gene list: MURCS association
Species: Homo sapiens
Database: Enrichr library Rare Diseases AutoRIF Gene Lists
Set type: genes associated with a disease
Resource: https://amp.pharm.mssm.edu/geneshot/

Genes (81):
AMH, BBS1, BBS2, BBS4, BBS7, BCR, C2, C3, C5, CCR4, CFTR, CHD7, COL3A1, CTNNB1, CYP11A1, CYP17A1, DCT, DLG1, DLK1, DLL1, EMX2, ESR1, FGFR1, FMR1, FSHR,
GALT, GPI, GSC, HNF1B, HNRNPCL1, HOXA10, HOXA11, HOXA13, HOXB2, HOXB5, HOXC8, HSD3B2, IGFBP1, ITCH, ITIH1, ITIH5, JAG1, KIT, KLHL4, LAMC1, LHX1, LRP10, MALL, MIF, MKKS,
MMP14, MUC1, NPAT, NR5A1, NUCLEOLIN, OXTR, PBX1, PDE11A, PIGW, PKD1, PKD2, POLE, PRL, PROP1, PTS, RBM8A, SHOX, SRD5A2, SRI, TBX3, TBX5, TBX6, TP63, TRH, TRIM71,
TSPY1, VIP, WNT4, WNT7A, WNT9B, ZNF816
